# Phorbol 12-myristate 13-acetate (PMA)

Organism: Homo sapiens
Source: miEAA, SM2miR mature

microRNAs (1):
hsa-miR-146a-5p
